Organism: Caenorhabditis elegans
Source: WormBase phenotype annotations

Genes whose perturbation gives this phenotype (2):
- dys-1 (Dystrophin;Dystrophin-1): (allele) WBPaper00064747
- mup-4 (Transmembrane matrix receptor MUP-4): (RNAi) WBPaper00062653

Phenotype: cytosolic calcium levels increased
Cells exhibit a higher level of calcium in the cytosol, compared to controls.
Identifier: WBPhenotype:0002617
Parent terms: is a cellular calcium level abnormal
